microRNA set: IRAK1BP1
Species: Homo sapiens
Database: miEAA, NPInter mature

microRNAs (45):
hsa-miR-1303, hsa-miR-130b-3p, hsa-miR-145-3p, hsa-miR-148b-3p, hsa-miR-181a-3p, hsa-miR-1910-5p, hsa-miR-20a-3p, hsa-miR-26a-1-3p, hsa-miR-28-3p, hsa-miR-297, hsa-miR-30b-3p, hsa-miR-30c-1-3p, hsa-miR-30d-3p, hsa-miR-3123, hsa-miR-3149, hsa-miR-33a-3p, hsa-miR-4282, hsa-miR-4307, hsa-miR-4328, hsa-miR-4330, hsa-miR-494-3p, hsa-miR-508-3p, hsa-miR-513a-3p, hsa-miR-518d-3p, hsa-miR-518e-3p,
hsa-miR-518f-3p, hsa-miR-519a-3p, hsa-miR-519b-3p, hsa-miR-519c-3p, hsa-miR-520c-3p, hsa-miR-522-3p, hsa-miR-523-3p, hsa-miR-526a-5p, hsa-miR-543, hsa-miR-553, hsa-miR-567, hsa-miR-577, hsa-miR-580-3p, hsa-miR-590-3p, hsa-miR-618, hsa-miR-643, hsa-miR-675-3p, hsa-miR-708-3p, hsa-miR-767-3p, hsa-miR-875-3p
